Organism: Bos taurus
Source: Gene Ontology annotations
Aspect: cellular component
Evidence codes: IBA biological aspect of ancestor; IEA electronic annotation

Genes annotated directly (2):
- A0AAF6YN83: part of, IEA
- PEX13: part of, IBA

GO term: peroxisomal importomer complex
A protein complex responsible for transporting proteins into the peroxisomal matrix. An example of this complex is Pex14 found in S. cerevisae which has 9 core components and 12 transient interaction partners.
Identifier: GO:1990429
Synonyms: peroxisomal import pore; peroxisomal protein import machinery
Parent terms: is a transporter complex
